GO term: estrous cycle
Species: Homo sapiens
Database: Gene Ontology annotations
Description: A type of ovulation cycle, which occurs in most mammalian therian females, where the endometrium is resorbed if pregnancy does not occur.
Identifier: GO:0044849
Parent terms: is a ovulation cycle
Aspect: biological process
Evidence codes: IEA electronic annotation; ISS sequence or structural similarity

Genes annotated directly (3):
- PTN (pleiotrophin): involved in, ISS; IEA
- MDK (midkine): involved in, ISS; IEA
- EGR1 (early growth response 1): involved in, ISS; IEA

Genes annotated directly: involved in, IEA (9):
ADNP CA12 GNRH1 HAS2 NCOA1 NCOR2 OPRK1 PCNA SLC26A6
